negative regulation of phosphatidylcholine catabolic process
Mus musculus, Gene Ontology annotations

Any process that decreases the rate, frequency or extent of phosphatidylcholine catabolism. Phosphatidylcholine catabolic processes are the chemical reactions and pathways resulting in the breakdown of phosphatidylcholines, any of a class of glycerophospholipids in which the phosphatidyl group is esterified to the hydroxyl group of choline.

Identifier: GO:0010900
Parent terms: is a regulation of phosphatidylcholine catabolic process; is a negative regulation of lipid catabolic process; is a negative regulation of phospholipid metabolic process
Regulates: negatively regulates phosphatidylcholine catabolic process
Aspect: biological process
Evidence codes: IEA electronic annotation; ISO sequence orthology

Genes annotated directly (1):
- Apoc1 (apolipoprotein C-I): involved in, IEA; ISO
